Synuclein alpha (SNCA)
Therapeutic Target Database, clinical trial target

Gene: SNCA
Synonyms: PARK1; Non-A4 component of amyloid precursor; Non-A beta component of AD amyloid; NACP; Alpha-synuclein
Class: Synuclein
Function: Neuronal protein that plays several roles in synaptic activity such as regulation of synaptic vesicle trafficking and subsequent neurotransmitter release. Participates as a monomer in synaptic vesicle exocytosis by enhancing vesicle priming, fusion and dilation of exocytotic fusion pores. Mechanistically, acts by increasing local Ca(2+) release from microdomains which is essential for the enhancement of ATP-induced exocytosis. Acts also as a molecular chaperone in its multimeric membrane-bound state, assisting in the folding of synaptic fusion components called SNAREs (Soluble NSF Attachment Protein REceptors) at presynaptic plasma membrane in conjunction with cysteine string protein-alpha/DNAJC5. This chaperone activity is important to sustain normal SNARE-complex assembly during aging. Plays also a role in the regulation of the dopamine neurotransmission by associating with the dopamine transporter (DAT1) and thereby modulating its activity.

Drugs by highest clinical status
Phase 2: RG7935; BIIB054 (inhibitor); PRX002; TAK-341
Phase 1: MEDI1341 (inhibitor); Posiphen R-phenserine (modulator); UCB7853; NPT200-11; Anle138b; SAR446159
